single_gene_1 iModulon
Pseudomonas syringae pv. tomato DC3000, iModulonDB, dataset modulome

Function: baeR, exdb, unknown genes
Category: Noise
Method: independent component analysis of an RNA expression compendium
Expression variance explained: 0.12%

Member genes:
- exbD-2 (PSPTO_0672): biopolymer transporter ExbD [Intracellular trafficking, secretion, and vesicular transport]
- PSPTO_1447: hypothetical protein [Function unknown]
- PSPTO_RS08550: DUF1534 domain-containing protein
- PSPTO_RS15435: two-component system response regulator BaeR
- PSPTO_RS16880: DUF1534 domain-containing protein
- PSPTO_5089: PAAR domain-containing protein [Function unknown]
